# exendin-4

Organism: Homo sapiens
Source: Harmonizome dataset Guide to Pharmacology Chemical Ligands of Receptors
Set type: ligand (chemical)
Association: receptor-ligand (chemical) associations by expert curation
Measurement: association by literature curation

A bioactive polypeptide of 39 amino acid residues isolated from the saliva of the Gila monster (Heloderma suspectum). High-affinity glucagon-like peptide 1 (GLP-1) receptor agonist (Kd = 136 pM); potently induces cAMP formation without stimulating amylase release in pancreatic acini; potentiates glucose-induced insulin secretion in isolated rat islets; protects against glutamate-induced neurotoxicity. A synthetic version is called exenatide. (Chemical Entities of Biological Interest Ontology, CHEBI_64073)

Genes (1):
- GLP1R (glucagon like peptide 1 receptor)

Link: http://www.guidetopharmacology.org/GRAC/LigandDisplayForward?ligandId=1135
